Organism: Mus musculus
Source: miEAA, miRBase Seed family mature

microRNAs (1):
mmu-miR-6928-3p

microRNA set: AGCUGUU
